microRNA set: D-serine biosynthetic process (GO:0070179)
Species: Mus musculus
Database: miEAA, GO Annotations indirect mature

microRNAs (2):
- mmu-miR-124-3p
- mmu-miR-140-5p
